Mitotic G2-G2/M phases
Homo sapiens, miEAA, miRPathDB Reactome mature

microRNAs (26):
hsa-miR-100-5p, hsa-miR-1233-5p, hsa-miR-149-5p, hsa-miR-15a-5p, hsa-miR-16-5p, hsa-miR-1825, hsa-miR-186-5p, hsa-miR-18a-5p, hsa-miR-193b-3p, hsa-miR-200c-5p, hsa-miR-203a-5p, hsa-miR-208a-3p, hsa-miR-208b-3p, hsa-miR-221-3p, hsa-miR-30c-5p, hsa-miR-324-5p, hsa-miR-331-3p, hsa-miR-365a-3p, hsa-miR-378a-3p, hsa-miR-423-3p, hsa-miR-5003-5p, hsa-miR-550a-3p, hsa-miR-653-5p, hsa-miR-8078, hsa-miR-92a-1-5p,
hsa-miR-92a-3p
